# PMC5964982 F2

Organism: Homo sapiens
Source: Enrichr library PFOCR Pathways 2023
Set type: genes read from a pathway figure of a published paper
Resource: https://pfocr.wikipathways.org/

Genes (11):
- ADAM10 (ADAM metallopeptidase domain 10)
- CNN1 (calponin 1)
- FURIN (furin, paired basic amino acid cleaving enzyme)
- JAG1 (jagged canonical Notch ligand 1)
- NOTCH1 (notch receptor 1)
- NOTCH2 (notch receptor 2)
- NOTCH3 (notch receptor 3)
- PDGFRB (platelet derived growth factor receptor beta)
- RBPJ (recombination signal binding protein for immunoglobulin kappa J region)
- TGFBR1 (transforming growth factor beta receptor 1)
- TGFBR2 (transforming growth factor beta receptor 2)

Study: PMC5964982
